positive regulation of Notch signaling pathway
Danio rerio, Gene Ontology annotations

Any process that activates or increases the frequency, rate or extent of the Notch signaling pathway.

Identifier: GO:0045747
Synonyms: positive regulation of N signaling pathway; positive regulation of N signalling pathway; positive regulation of Notch signalling pathway; up regulation of Notch signaling pathway; up-regulation of Notch signaling pathway; upregulation of Notch signaling pathway
Parent terms: is a regulation of Notch signaling pathway; is a positive regulation of signal transduction
Regulates: positively regulates Notch signaling pathway
Aspect: biological process
Evidence codes: IBA biological aspect of ancestor; IDA direct assay; IGI genetic interaction; IMP mutant phenotype; ISS sequence or structural similarity

Genes annotated directly (5):
- asb11 (ankyrin repeat and SOCS box containing 11): acts upstream of or within, IDA PMID:21124961 | involved in, IDA (has input UniProtKB:Q6DI48; part of proteasome-mediated ubiquitin-dependent protein catabolic process) PMID:18776899
- rmp64 (ribonuclease MRP subunit p64): involved in, ISS; IBA
- mrpl4 (mitochondrial ribosomal protein L4): acts upstream of or within, IMP PMID:37009823 | involved in, IBA
- angptl2b (angiopoietin like 2b): acts upstream of or within, IGI with angptl1a PMID:25714926
- mib1 (MIB E3 ubiquitin protein ligase 1): acts upstream of or within, IMP PMID:15013799; IMP PMID:17685488

Genes annotated directly: involved in, IBA (4):
aak1b, tm2d1, tm2d2, bmp2k
